MP:0008411 decreased cellular sensitivity to ultraviolet irradiation
Mus musculus, Enrichr library MGI Mammalian Phenotype 2017

Set type: genes associated with a phenotype

Genes (10):
- Apex1 (apurinic/apyrimidinic endonuclease 1)
- Cul9 (cullin 9)
- Ercc2 (excision repair cross-complementing rodent repair deficiency, complementation group 2)
- Hipk1 (homeodomain interacting protein kinase 1)
- Hipk2 (homeodomain interacting protein kinase 2)
- Irf3 (interferon regulatory factor 3)
- Jun (Jun proto-oncogene, AP-1 transcription factor subunit)
- Pmaip1 (phorbol-12-myristate-13-acetate-induced protein 1)
- Shc1 (src homology 2 domain-containing transforming protein C1)
- Xpa (xeroderma pigmentosum, complementation group A)
